glutathione synthase complex
Candida parapsilosis CDC317, Gene Ontology annotations

A protein complex composed of two or more polypeptide subunits, and which possesses glutathione synthase activity (catalysis of the reaction: L-gamma-glutamyl-L-cysteine + ATP + glycine = ADP + glutathione + 2 H+ + phosphate). In eukaryotes, the complex is homodimeric, in E. coli glutathione synthase exists as a tetramer, and in S. pombe the complex exists as a homodimer or a heterotetramer.

Identifier: GO:0036087
Synonyms: glutathione synthetase complex
Parent terms: is a catalytic complex
Aspect: cellular component
Evidence codes: IEA electronic annotation

Genes annotated directly (1):
- GSH2 (glutathione synthase): part of, IEA
